Organism: Homo sapiens
Source: Probes & Drugs

Targets (11):
- HDAC1 (histone deacetylase 1): cellular pActivity 7.52
- HDAC10 (histone deacetylase 10): cellular pActivity 7.52
- HDAC11 (histone deacetylase 11): cellular pActivity 7.52
- HDAC2 (histone deacetylase 2): cellular pActivity 7.52
- HDAC3 (histone deacetylase 3): cellular pActivity 6.94
- HDAC4 (histone deacetylase 4): cellular pActivity 7.52
- HDAC5 (histone deacetylase 5): cellular pActivity 7.52
- HDAC6 (histone deacetylase 6): cellular pActivity 7.52
- HDAC7 (histone deacetylase 7): cellular pActivity 7.52
- HDAC8 (histone deacetylase 8): cellular pActivity 7.52
- HDAC9 (histone deacetylase 9): cellular pActivity 7.52

Compound: PD187449
